Compound: PROPICONAZOLE
Species: Homo sapiens
Database: DSigDB
Evidence: text mining of abstracts

Genes named with it (1):
- CYGB (cytoglobin): PMID 23408719, 24349155, 22334560, 23339182, 21864511
